# RASSF1

Organism: Homo sapiens
Source: Harmonizome dataset Pathway Commons Protein-Protein Interactions
Set type: interacting protein
Association: protein-protein associations from low-throughput or high-throughput protein-protein interaction data
Measurement: association by data aggregation

Ras association (RalGDS/AF-6) domain family member 1. This gene encodes a protein similar to the RAS effector proteins. Loss or altered expression of this gene has been associated with the pathogenesis of a variety of cancers, which suggests the tumor suppressor function of this gene. The inactivation of this gene was found to be correlated with the hypermethylation of its CpG-island promoter region. The encoded protein was found to interact with DNA repair protein XPA. The protein was also shown to inhibit the accumulation of cyclin D1, and thus induce cell cycle arrest. Several alternatively spliced transcript variants of this gene encoding distinct isoforms have been reported. [provided by RefSeq, May 2011] (NCBI Entrez Gene Database, 11186)

Genes (430):
STRN, SERBP1, BAG4, STRIP1, PSMB5, RCC2, HSP90AB2P, RBBP6, PRPF6, RPS9, KRT13, RPLP2, TXN, STK3, SEC61A1, MRPS11, GSTP1, CUL1, E4F1, CLTC, TRIM41, MARS1, DDX5, NAP1L1, SQSTM1,
KHSRP, EFTUD2, RPLP1, HNRNPA0, HSPA6, ATG4B, MAT2A, ATG3, HNRNPUL2, PLOD1, CHTOP, PRKACA, ITPRIP, KDM1A, PABPC1, EIF5A, TRAP1, STRN4, GFAP, CDC20, HNRNPK, HRAS, CUL4A, EXOSC2, PDCD6IP,
SRSF2, SLC25A13, PURA, KRT75, TNFRSF10A, HSPA7, PRDX3, CDC37, RNPS1, SAV1, HUWE1, RPS2, LATS1, CSTB, CYP2C8, UBA52, KRT9, DYNC1H1, RUVBL1, KYAT3, TMEM109, CIZ1, SEC24B, TCP1, TP53,
CCT7, HNRNPUL1, TNFRSF1A, VAPA, RBM12B, PRPF38B, HADHA, GABARAP, TMEM160, HNRNPA3, PDIA6, TAF15, HNRNPH2, MDM4, MAST2, TPR, TRIM21, RPL21, MTAP, RUVBL2, TAOK1, FASN, MAP1LC3A, PLOD3, MYCBP2,
POFUT2, CSNK2A2, KCNE3, SNRPE, RPL14, MAP1S, RASSF2, KRT2, CLTCL1, MCCC2, SSR4, DNAJC7, SF3B3, SRSF3, RBM14, ALDH3A2, VAPB, RBM15, DST, SRRM2, BTRC, MAP1B, MAP1A, ALDH1B1, MRPS22,
RPL4, HNRNPC, HSPA8, MATR3, NME1, DHX9, HSP90AA1, CLINT1, EWSR1, ZCCHC8, KRT24, NUCLEOLIN, GABARAPL2, EEF1A2, CCT5, OAT, HSPA5, RPS16, ID1, MOV10, CTPS1, PCMT1, PRKCI, ATP2B4, S100A9,
COXFA4, STRBP, FOXK1, TUBB, HNRNPH3, SRSF7, AMPD1, IQSEC1, SAFB2, MAP1LC3B, NUDT10, MAP1LC3C, RCBTB1, RASSF6, RPS4X, GART, EPRS1, CAD, PCNA, RPL5, NEB, GSK3B, HNRNPAB, SMARCC2, HSPB1,
UBC, PDCD6, DGAT2L7P, TUBA4A, ACTBL2, STRN3, RBMX, TNRC6B, KRT1, MSH6, RPS13, MAPK8, ILF2, USP7, AGO2, PDXK, HNF4A, DDB1, MYO1B, DSP, DDX3X, SLC25A6, MOB4, THOC6, RBM22,
NFKB1, ERC1, EEF1G, HNRNPD, MTHFD1, DNAJC10, DNAJA1, SPTAN1, XPO6, IRS4, PPIA, TUBB1, DENND3, HNRNPU, KRT71, HNRNPH1, HNRNPCL1, RAB8A, PRDX2, SRSF4, ALB, UBE2L3, SRPX, SNRPC, ATP5F1A,
YLPM1, C1QBP, TECR, SAMHD1, SET, HNRNPA2B1, AGO1, KHDRBS1, SNX5, NONO, LTV1, SLC25A3, DLD, RPL31, NIPSNAP2, AIFM1, CSNK2A1, STK4, SSBP1, CCT6A, VIM, PRPF39, SRSF1, RPL6, NUP214,
FGFR1OP2, RASSF5, DDX17, RRP1, BEND5, NIPSNAP1, AGO3, CCT4, YAE1, DLAT, GABARAPL1, TUBG1, SNRPD1, RPS3, CHEK1, XRN2, ELAVL1, SH3GLB2, KPNA2, MOAP1, DDX20, TFG, F8, SLMAP, TRIM28,
MTHFD1L, MAP7D1, BUB3, FLG2, KLHL12, TRA2A, RASSF4, ATM, SNRNP200, TIAL1, SFN, ATP1A1, C8orf33, PRKDC, KRT27, COPB1, HSPA9, MIF, PTBP1, SYNCRIP, RPL38, IQCB1, SFPQ, ATP5F1B, FYCO1,
ZNF638, MAP4, RPLP0, SRRT, SRSF9, GAPDH, PEF1, HNRNPR, RPS20, DARS1, RPL3, DAP3, NPM1, C18orf32, ZNF326, RBM15B, IQGAP2, TUBA1C, DHX8, KRT5, EEF1A1, TUBB4B, DDX1, NCOA5, GRB2,
RPL8, HSPA1L, GMPS, GMDS, RASSF3, RPL11, ACACA, EXOSC8, RTCB, KRT14, SPTBN1, CNKSR1, MDH2, SAFB, ILF3, SKP2, MRPS14, SF3A1, LRRC47, SKP1, MDM2, IGFBP5, PRDX6, EIF5A2, TUBB2A,
HNRNPDL, ERLIN2, RPS17, ATG4A, RPS14, SRP9, GRWD1, ANXA1, SNRPD3, HNRNPF, PPP1CC, HSPH1, CKB, EEF2, TUFM, CFL1, FOXK2, APOBEC3B, PRDX1, TUBA3C, CDK4, RPL18, SEC23A, RBM3, SUV39H2,
DHX15, DAZAP1, HNRNPM, SUV39H1, AURKB, HSPA4, LGALS3BP, CDK3, PPA1, RPL13, NSMAF, DAXX, NRF1, PRKAR2A, ACTB, IGF2BP1, PHGDH, TARDBP, HSP90AB1, SRSF10, SDHA, XPA, AURKA, H2BC21, FUS,
HSPA1B, TIMM50, FLNC, RPL18A, HACD3, ENO2, MCM3, HADHB, HSPA4L, MRPL40, SLC25A5, HNRNPA1, ATG7, KEAP1, KRT10, TIA1, HNRNPL, NEK1, DOCK7, RBMXL2, C7orf25, ERH, ACTA2, CCT2, PKM,
RPS8, SNRPG, AHCY, CCT8, CPSF6

Link: http://www.ncbi.nlm.nih.gov/gene/11186
